GO term: negative regulation of phagocytosis
Species: Canis lupus familiaris
Database: Gene Ontology annotations
Description: Any process that stops, prevents, or reduces the frequency, rate or extent of phagocytosis.
Identifier: GO:0050765
Synonyms: down regulation of phagocytosis; down-regulation of phagocytosis; downregulation of phagocytosis
Parent terms: is a negative regulation of endocytosis; is a regulation of phagocytosis
Regulates: negatively regulates phagocytosis
Child terms with annotated genes: negative regulation of Fc-gamma receptor signaling pathway involved in phagocytosis (1); negative regulation of apoptotic cell clearance (1)
Aspect: biological process
Evidence codes: IEA electronic annotation

Genes annotated directly (3):
- SYT11 (synaptotagmin 11): involved in, IEA
- DYSF (dysferlin): involved in, IEA
- PLSCR1 (phospholipid scramblase 1): involved in, IEA

Further genes annotated to more specific terms (2):
HMGB1, APPL1
